SNX33
Homo sapiens, miEAA, miRTarBase mature

microRNAs (7):
- hsa-miR-329-5p
- hsa-miR-339-5p
- hsa-miR-2113
- hsa-miR-5010-3p
- hsa-miR-4281
- hsa-miR-4668-5p
- hsa-miR-133a-3p
